striatonigral degeneration
Caenorhabditis elegans, Alliance of Genome Resources disease annotations

A sporadic neurodegenerative disease with onset in middle-age characterized clinically by Parkinsonian features (e.g., MUSCLE RIGIDITY; HYPOKINESIA; stooped posture) and HYPOTENSION. This condition is considered a clinical variant of MULTIPLE SYSTEM ATROPHY. Pathologic features include a prominent loss of neurons in the zona compacta of the SUBSTANTIA NIGRA and PUTAMEN. (From Adams et al., Principles of Neurology, 6th ed, p1075-6)

Identifier: DOID:4751
Synonyms: striatonigral atrophies; striatonigral atrophy; striatonigral degenerations
Parent terms: is a multiple system atrophy
Evidence codes: IEA electronic annotation

Associated genes (2):
- npp-11 (Nsp1_C domain-containing protein): implicated via orthology, IEA based on NUP62 (Hsa)
- vacl-14 (Protein VAC14 homolog): implicated via orthology, IEA based on VAC14 (Hsa), VAC14 (Sce)
